BRSK2 (BR serine/threonine kinase 2)
Homo sapiens, KEA3, Cheng.PPI library

Content: binding partners compiled by Cheng and colleagues

Interacting proteins (5):
- CDC25B (cell division cycle 25B)
- CDC25C (cell division cycle 25C)
- COPS5 (COP9 signalosome subunit 5)
- KBTBD7 (kelch repeat and BTB domain containing 7)
- WEE1 (WEE1 G2 checkpoint kinase)
